# anterior/posterior axon guidance

Organism: Rattus norvegicus
Source: Gene Ontology annotations
Aspect: biological process
Evidence codes: IBA biological aspect of ancestor; ISO sequence orthology

The process in which the migration of an axon growth cone is directed to a specific target site along the anterior-posterior body axis in response to a combination of attractive and repulsive cues. The anterior-posterior axis is defined by a line that runs from the head or mouth of an organism to the tail or opposite end of the organism.

Genes annotated directly (5):
- Unc5c (unc-5 netrin receptor C): acts upstream of or within, ISO
- Unc5a (unc-5 netrin receptor A): acts upstream of or within, ISO | involved in, IBA
- Unc5b (unc-5 netrin receptor B): acts upstream of or within, ISO | involved in, IBA
- Ntn1 (netrin 1): acts upstream of or within, ISO
- Dcc (DCC netrin 1 receptor): acts upstream of or within, ISO

Further genes annotated to more specific terms (1):
Lhx9

Identifier: GO:0033564
Synonyms: anterior-posterior axon guidance; anterior/posterior axon pathfinding
Parent terms: is a axon guidance
Child terms with annotated genes: dorsal spinal cord interneuron anterior axon guidance (1)
